intracellular cyclic nucleotide activated cation channel activity
Homo sapiens, Harmonizome dataset GO Molecular Function Annotations

Catalysis of the transmembrane transfer of a cation by a channel that opens when intracellular cyclic nucleotide has been bound by the channel complex or one of its constituent parts. (Gene Ontology, GO_0005221)

Link: http://amigo.geneontology.org/amigo/term/GO:0005221
Set type: molecular function
Association: gene-molecular function associations from curated gene annotations
Measurement: association by literature curation

Genes (11):
CNGA4, AQP1, KCNA10, CNGA3, HCN4, CNGA2, CNGA1, HCN1, CNGB3, CNGB1, HCN2
